microRNA set: GO0035434 copper ion transmembrane transport
Species: Mus musculus
Database: miEAA, miRWalk GO mature

microRNAs (7):
- mmu-miR-15a-5p
- mmu-miR-297a-5p
- mmu-miR-324-3p
- mmu-miR-34b-5p
- mmu-miR-425-5p
- mmu-miR-541-5p
- mmu-miR-9-5p
